Upper Limb Postural Tremor
Homo sapiens, Harmonizome dataset DisGeNET Gene-Phenotype Associations

A type of tremors that is triggered by holding an arm in a fixed position. (Human Phenotype Ontology, HP_0007351)

Link: https://www.disgenet.org/browser/0/1/0/C1867138
Set type: phenotype
Association: gene-phenotype associations curated from genetic association studies
Measurement: genetic association by data aggregation from genome-wide association and other genetic association studies

Genes (8):
- COL6A3 (collagen type VI alpha 3 chain)
- TUBB4A (tubulin beta 4A class IVa)
- ANO3 (anoctamin 3)
- CARS2 (cysteinyl-tRNA synthetase 2, mitochondrial)
- ITPR1 (inositol 1,4,5-trisphosphate receptor type 1)
- CACNA1G (calcium voltage-gated channel subunit alpha1 G)
- MPZ (myelin protein zero)
- PMP22 (peripheral myelin protein 22)
